Gene set: Blood
Species: Homo sapiens
Database: Enrichr library PhenGenI Association 2021
Set type: genes mapped to variants associated with a trait
Resource: https://www.ncbi.nlm.nih.gov/gap/phegeni

Genes (17):
ABO AGTR1 ALAD BSPRY CAPZB CPB1 EIF4A2P1 IFT56 LINC00971 LOC101928404 MAGI2 PEPD PTPN2 RGS5 SRGAP3 SRRM1P2 THSD7A
